igf
Homo sapiens, Harmonizome dataset GeneRIF Biological Term Annotations

Set type: biological term
Association: gene-biological term associations from literature-supported statements describing functions of genes
Measurement: association by literature curation

Genes (65):
WT1, EGF, RPS6KB1, KLK3, SH2B2, IGF1R, IGFBP6, CRP, PIK3CG, GLI1, PTGS2, TNFRSF11B, CASP3, MMP3, AKT1, SLC7A11, YBX1, PTPN11, PIK3R1, PAPPA2, PER1, IGFBP5, STAT5B, PEPD, IGF2BP3,
IGF1, FLI1, NPAS2, IGFALS, CSNK1E, PITX2, AR, GRB10, NCOA3, IGF2, KRAS, IGF2R, LEP, IGF2BP1, PAPPA, NSD1, BRCA1, SH2B1, TGFB1, IGFBP2, EGFR, MIR486-1, OGN, GRB14, IGFBP4,
IGFBP1, IL18, BRCA2, GNAS, IRS1, MAPK8IP1, IRS2, ITGB3, PRG2, LCN2, IL6, IGFBP3, TP53, EWSR1, INSR
